# PMC9899888-DataSheet 1.csv--DR-Down AS-Up

Organism: Homo sapiens
Source: Enrichr library Rummagene signatures
Set type: gene sets mined from supplementary tables of open-access papers
Resource: https://rummagene.com/

Labelled up (30):
ABCG1, ARHGEF3, CD72, CD86, CMTM7, COTL1, DAPK1, DSC2, F11R, FGR, FUCA1, GIMAP8, GRN, HAVCR2, HLA-DOA, IER3, ITPKB, KLHL6, LSP1, NEURL2, PIK3AP1, PLAU, PRKCH, RAB11FIP1, S100A10,
SIGLEC10, SIGLEC11, SIGLEC16, TPM3, UCP2

Study: PMC9899888
